Organism: Homo sapiens
Source: Human Phenotype Ontology gene annotations

Genes with this phenotype in their diseases (5):
- G6PC3 (glucose-6-phosphatase catalytic subunit 3): autosomal recessive severe congenital neutropenia due to G6PC3 deficiency (OMIM:612541, 5/12)
- GP1BA (glycoprotein Ib platelet subunit alpha): platelet-type von Willebrand disease (OMIM:177820)
- TFRC (transferrin receptor): TFRC-related combined immunodeficiency (OMIM:616740, 4/4)
- WAS (WASP actin nucleation promoting factor): thrombocytopenia 1 (OMIM:313900)
- WDR1 (WD repeat domain 1): periodic fever, immunodeficiency, and thrombocytopenia syndrome (OMIM:150550, 2/6)

Phenotype: Intermittent thrombocytopenia
Reduced platelet count that occurs sporadically, i.e., it comes and goes.
Identifier: HP:0004854
Parent terms: is a Thrombocytopenia
